Diarrhea
Homo sapiens, Comparative Toxicogenomics Database

Identifier: MESH:D003967

Marker or mechanism genes (13):
- ABCC2 (ATP binding cassette subfamily C member 2): PMID 32387182
- ABCB1A: PMID 32387182
- CSF3 (colony stimulating factor 3): PMID 7543699
- SLC9A3 (solute carrier family 9 member A3): PMID 26564064
- IFNA2 (interferon alpha 2): PMID 12620292
- CD14 (CD14 molecule): PMID 21596674
- GUCY2C (guanylate cyclase 2C): PMID 22436048
- IL1A (interleukin 1 alpha): PMID 9278552
- CNR2 (cannabinoid receptor 2): PMID 27611972
- ABCG2 (ATP binding cassette subfamily G member 2 (JR blood group)): PMID 32387182
- MIR150 (microRNA 150): PMID 26937033
- DGAT1 (diacylglycerol O-acyltransferase 1): OMIM 615863
- MYO5B (myosin VB): PMID 18724368

Therapeutic target genes (3):
- PYY (peptide YY): PMID 19925840
- LTF (lactotransferrin): PMID 16640825
- IL1RN (interleukin 1 receptor antagonist): PMID 20844880
